Organism: Drosophila melanogaster
Source: Alliance of Genome Resources disease annotations
Evidence codes: IEA electronic annotation

Associated genes (1):
- shi (shibire): implicated via orthology, IEA based on DNM2 (Hsa)

Disease: lethal congenital contracture syndrome 5
A lethal congenital contracture syndrome characterized by decreased fetal movements, joint contractures, hypotonia, skeletal abnormalities with thin bones, and brain and retinal hemorrhages that has material basis in homozygous mutation in the DNM2 gene on chromosome 19p13.
Identifier: DOID:0061261
Synonyms: FETAL AKINESIA-CEREBRAL AND RETINAL HEMORRHAGE SYNDROME; LCCS5; lethal centronuclear myopathy, autosomal recessive
Parent terms: is a lethal congenital contracture syndrome
